# BNC1 (basonuclin zinc finger protein 1)

Organism: Homo sapiens
Source: ChEA3 tissue library, colon
Content: genes co-expressed with the factor in samples of this tissue

Co-expressed genes (299):
FBN2, VEGFC, DAB2, FRMD6, FN1, BMPER, INSYN2B, ITGA11, PRKD1, PCDHGA12, LOX, RAB3B, PCDHGA2, RAI14, FBN1, FGF5, COL8A1, DSEL, AK5, SGIP1, GDF6, DLC1, DKK3, LTBP2, BCAT1,
UACA, SPOCK1, DGKI, PEA15, ITGB1P1, STK32B, CCN2, NALCN, NAV1, FAM180A, MAP1A, CALHM5, RP11-309L24.6, PCDHGC5, NID2, CDH2, PCDHGA4, CRIM1, VGLL3, GREM1, AC006116.27, CALU, ARSJ, PXDN, NTM,
PTPN14, LAYN, CEP170, FGF2, ZNF804A, SUSD5, EXT1, CMKLR2, CCDC80, RECK, PALM2AKAP2, INHBA, EDA2R, VEPH1, ITGBL1, RP11-136F16.2, HEG1, PPP1R3C, PDE1C, LRRC17, GRIA3, PCDHGA7, FAM204CP, SEPTIN11, SERPINE2,
ASAP1, RGS7, FST, NEK7, MAP1B, GPX8, NAV3, C8orf48, KCND2, GPR176, BACE1, ALCAM, ALDH1L2, RP11-57K17.1, LAMC1, GLI2, KIAA1549L, EPHA5, CDC42EP3, IGFBP3, PDCD1LG2, NLGN4Y, NRK, WWC2, RBMS2,
ANXA5, UCHL1, RUSC2, RP5-1046G13.2, RIMS1, ZMAT3, TNFSF4, PTX3, PCDHGB4, SCN9A, CKAP4, CLIP3, ARSB, EVA1A, F2R, MRAS, EHD2, ABLIM3, CDH6, CYP2F2P, TRAM2, FAP, VIM, HAS2, SPRED3,
RPS20P20, FBLN5, DEGS1, GLRB, DOK5, AGKP1, LTBP1, PCDHGA11, SERPINE1, AC008522.1, ACTC1, TFPI2, VCAN, MAP4K4, OR4F15, CAV1, TMEM47, LHFPL6, STEAP1B, RTL8B, THBS1, SGCB, DDIT4L, MFAP5, PLS3,
NDUFB10P2, ADAM12, ELL2, PCDHGB2, IKBIP, ANTXR1, ITGB1, MAP7D3, ARHGAP24, ENG, RP11-686D22.3, DRAM1, HS3ST3A1, RTN4, RPS12P5, ANGPT1, LDOC1, HMCN1, ATP10D, COL12A1, SLC38A7, FGF1, MGARP, ANKRD50, TUBB6,
SASH1, TPGS2, KATNAL1, SHISA3, NUAK1, FIGN, CCND1, PKD2, RP11-170N16.2, FLRT2, KIRREL1, KRTAP1-5, ARMCX2, FOXC2, CDH4, CDH11, NTN4, SPARC, DCBLD1, CNRIP1, AC108463.2, ADAMTS6, COLEC10, WI2-1896O14.1, TIMP2,
AC140725.8, TNFRSF11B, MTAPP2, CDH13, LAMA4, RND3, BMPR2, PCDHGB5, C1orf198, EPG5, HIF1A, HHIPL1, LPAR1, SPOCD1, MFGE8, SVEP1, PHACTR2, MMP16, MAP4, SGCD, DZIP1, RSU1, BMP6, PDGFC, NDUFB11P1,
RGS4, MYOZ2, NRP1, KCTD16, RP11-762B21.5, AR, ARHGEF28, CDK2AP1, PLPP4, EFNA5, RP11-111F5.2, CNTNAP1, PCDHGC4, AC068491.3, MARCHF4, PCDHGA9, ALPK2, PAPPA, CDH10, CLDN11, TWSG1, KCNK2, FRMPD4, FSTL1, TPM4,
SNAI2, MYH2, ADAMTS12, RP11-281O15.7, MSANTD3, LOXL2, CLMP, CCBE1, ACAN, STX2, P3H1, ITGA5, ZFHX4, MXRA7, SYNC, CARD6, OR4F14P, MN1, SHC1, FBXL7, PRSS23, ZNF532, CCDC85A, CTD-2372A4.1, COL13A1,
RP11-382A20.3, ARID5B, PVR, RASGRF2, TMEM178B, BDNF, HACD1, RAP1BP1, RAPH1, TMOD2, COPZ2, FRMD4A, PARVA, ALKAL1, CALD1, ACVR1, MCFD2, ZFP28, HYCC1, PCDHGB3, MYF6, SLFN12, PTPRQ, TCF7L1
